NGEF (Homo sapiens): relations recorded in MSigDB transcription factor motif sets

NGEF has its expression controlled by FOXF2; GFI1; HAND1; HNF4A; RUNX2.